ATF1 (activating transcription factor 1) (part 4 of 4)
Homo sapiens, TFLink, small- and large-scale evidence

Targets, continued:
ERLIN1, DCAF13, KAT6A, CABP1, PHACTR2, ADAMTS3, TSPOAP1, CD74, RBM18, IMPACT, CLPB, JAML, CEP55, CHMP2A, EPPK1, CD68, NOMO2, WDR27, LURAP1L, ZNF76, PROSER2, C18orf54, VPS13B, CYP27A1, IMPA2,
EWSR1, TRMT61B, IQCH, BTG2, MKNK2, IGLV3-19, POLI, DUSP8, CFH, UBA1, PGBD2, RRP1, SGMS1, TMCO4, NOB1, SACK1E, C8orf76, TEX50, SYAP1, ANXA2R, GPD1L, ZNF395, NSD2, FAM174C, ZNF20,
SPIN1, PPP1R16A, TMEM44, HSD17B14, ZNF283, ZNF493, TIMM8B, SHC1, SPTY2D1, GLMP, IQGAP1, PHF23, RCCD1, HMOX2, GFPT1, EMC1, WBP1L, DENND3, MED13L, SCAMP2, TRIM4, NMD3, OXA1L, CAMLG, TMPRSS4,
PPP4R1, TRIM16, HAX1, HNRNPU, GPR157, WNK1, LRRC20, ZNF562, SERPINA7, ERCC4, YTHDC1, TBC1D8B, TFAM, BBX, CABLES2, THRA, CHMP3, PHLPP1, LAMP1, AGBL5, GTF2H2C, ZMYND12, UQCC3, ZNF30, LZIC,
ZFP36L2, ATF7IP, KLHL29, DNAH14, GRPR, TRIM26, BLOC1S2, TEC, HSPA1B, AGRN, SAXO1, LOC645967, C9orf50, TEDC2, CMSS1, ZNF695, DAZAP2, INO80E, POMT2, OGFOD3, PRKRIP1, STOM, GYG2, RHOBTB3, RPL18A,
HGSNAT, SFXN5, FNBP4, MESP2, MAJIN, BRMS1, ESYT2, SPTSSA, MAP3K10, RAB11B, PRMT1, THRB, RAB5C, ZNF688, TSSC4, N4BP2, CPEB4, CIDEC, ARL4A, TRIO, UFC1, IKBKE, TRIM35, OXTR, SLC22A9,
PCNT, EGLN2, DIO2, DYRK2, NDRG4, MEGF11, SMIM33, ZNF792, LIX1L, C12orf43, CCDC154, STK4, ZNF112, SCLT1, PRDM1, LRRC1, RINL, SMYD4, TTC23, CLN3, LTB4R2, F8, WWTR1, PCK1, SPP1,
DPP3, TMEM143, MBTPS1, PET117, IMPA1, TMCO1, RDH14, NCR1, CDKN2AIP, HSPA8, NUP58, FOXA3, GPR155, LPAR5, NAPA, CHGA, ATXN7L3B, FAM53C, PABPN1, MAPK8, LACTB, MUC13, ASAH2B, HSPA14, POMZP3,
CDC40, FGF5, DDX47, GALNT18, SRSF3, ATP6AP2, UACA, HADH, APOL2, CCDC71L, GALR2, MAP3K9, CASZ1, ATP6V1H, ZNG1F, NOL10, H1-4, PDE2A, HOXC10, NRDC, GRIK4, SPACA6, DNAAF9, MPV17L, TP53TG5,
UBE2D3, DHX35, GPC6, IL32, KIF3B, CNTD1, CLDN3, NSG2, CYP7A1, FBRSL1, ARID1B, ISYNA1, SPC25, POLR2B, ACE, EIF4A1, PLEKHA6, PPP4R2, ATG5, CRYBG1, MEGF8, ULK1, HIPK2, RIOX1, NUP160,
ITM2B, ACVR1C, TMEM256-PLSCR3, KDM5D, SLC35A5, TRIP12, ARMH1, MRPS18A, ANKRD26, FGFR1, PHF3, MOCOS, NRGN, XPNPEP1, ZNF276, EFCAB13, STX18, PEDS1, STT3A, SLC3A2, G0S2, ECSIT, SCGN, ALG1, YIF1B,
RGPD2, VCP, MTERF3, TRMT13, NIBAN1, POLR1A, CIDEB, PSMB6, PNP, CLK4, METTL2B, TMEM183A, DGCR2, H2AC14, CCAR2, TXNL4B, NUP210, ESYT3, AMBP, SPART, QRICH1, LRP1, PPP5D1P, FAM161A, DUS2,
ZNF625, RUNDC3B, KRI1, MTX2, PCDH10, A2M, LZTS2, LIPA, DCTN6, TMEM132A, NOL6, ADRM1, BAZ1B, EPB41L5, MAPRE1, CHMP1B, KCNH4, MRPL2, CDK10, WDR19, CCDC34, LHPP, TFB2M, NRF1, KARS1,
LRRC7, PCDHB13, DHDH, BTNL9, COXFA4L3, CEACAM7, TYW1, MED7, HDDC3, EIF4EBP3, TCP11L1, GRAMD1B, PIKFYVE, XKR9, ST8SIA6, HSPD1, HSPA9, HSPA1L, TWSG1, STK16, MINDY2, KNSTRN, KDM3B, MBD3L1, CXADR,
ODF4, HRG, BCAT2, ZNF675, CUEDC2, PDHB, NOA1, PTPN22, MT2A, IGFLR1, RAB11FIP1, PPM1H, NUDCD3, ZER1, ELMO2, HSPH1, ATN1, ATP1B2, RALGAPB, PCDH12, CAMSAP1, HSD3B7, TMED2, AP5M1, NUDT1,
GXYLT2, KAT14, ALKBH7, TKT, DBNL, TMC4, EXOC3L4, WSB2, CNPY1, CTSA, SMAP1, PSME3, ESD, CD69, MAF1, MKS1, SBNO2, RTL8B, HLA-A, DYNLT2B, DBF4, DCAF11, PLPP5, PDLIM3, LRRK1,
BRIP1, RRP15, TTLL7, GADL1, DUSP11, SLC25A17, RNF208, SLC25A4, LINC02961, FERMT1, CLUH, IL5RA, BTN3A3, PDGFA, PELI2, ZNF415, SLC25A26, RTN4, SEMA3G, BTF3, PAAT, EEF1AKMT4-ECE2, CATIP, STX2, SRD5A1,
PPP2R1B, DNAJC1, RNF113A, GNA11, TPM2, SDE2, PTK2, RILPL2, HLA-G, FCGR2A, HPS5, LIMK1, NXPH1, MPLKIP, EIF4A2, TUBGCP5, SLC38A8, TMEM60, RILPL1, C11orf65, THOC3, AFG1L, BCLAF1, TMIGD3, BMAL1,
GALC, BCO2, YOD1, PDE8A, SETDB1, SURF6, S1PR2, SCAMP1, FAM187A, METTL25, ITGA7, RBPJL, FBXL8, MCM6, HSPA6, NCOA1, CNIH4, ROBO4, NIPAL3, ASXL1, CLCN2, OTUD1, MLXIP, TMEM105, TNS3,
PI4KA, PPARD, CETN3, PTPRH, NDUFA2, MIMS2, SCG3, RELL2, TRMT11, FCHSD1, CDC50A, PSMA3, REXO2, MED8, PRPS1, TIAL1, GPR108, MARCHF10, MDN1, DPM2, ETNK2, CAND1, LUC7L2, AGO3, RTN3,
MTMR2, NR5A2, SYT14, ZNF821, RFPL3S, RAC3, HEMK2, KDM7A, CTDSPL, DIP2C, MYO19, PUS7, ELP2, ZDHHC18, OTULIN, VPS13A, DYNLT4, DKC1, ZNF598, MFAP3, UTP15, MAN1A1, RPL39, EI24, SKIC2,
RCBTB2, PTPRF, TMEM191C, CYRIA, TFRC, FUNDC1, AGO2, YEATS2, LANCL1, SLC26A1, AP3B2, SPTBN1, ASAP3, PTPN14, NSMAF, FLYWCH1, ZFAT, DAPK1, ZBTB5, CCDC88B, APAF1, ZNF816, GBP4, REXO5, FBXL17,
HLA-DOA, C1QBP, DNAJC13, GALK1, PIAS4, AP1G2, CADPS2, FRAT1, RPL17-C18orf32, RBL1, FRYL, DNPH1, PBK, CDPF1, GLT8D2, ZBTB43, DNAJC5, PRM3, PDHX, ZNF57, SAMD4A, LOX, TREX1, CRTC2, NYAP2,
BTBD2, HEATR5B, OGDHL, ADCY4, STAG1, PWP1, TTLL1, ANLN, SUPT5H, CFAP36, AKIRIN2, WDR12, TMT1B, VTA1, XIAP, TM7SF2, ENDOV, PDIA5, IMMP1L, BEX2, KRTAP2-4, TOP3B, PNN, SENP7, HAND2,
NDUFV1, HOGA1, ZNF81, CNIH1, H2BC12, TBC1D9, RANBP6, MED27, SSH3, MEX3B, TIGD6, RUMY1, GNPDA2, MRPS7, MTMR11, MED10, POLM, FOXP4, PPP2R5A, JPT2, IPO13, TUFM, SERTAD3, GLRX2, POM121,
ZNF746, GBX2, SUPT6H, MRPL42, TAB3, C4orf33, PUDP, TZMP1, PPIC, SEPHS2, PSMA7, SORT1, ANGPTL2, GALNT5, SGO1, SNRPA, ZNF367, TMA7, LGR6, ART5, FNDC10, ZCCHC14, CACNA1A, MAP3K2, EMSY,
FUT1, MTARC2, POLR3F, FRK, MCUR1, YES1, ASB8, WFDC1, HAVCR2, ATP5MC1, ELP3, PITPNM3, SLC14A1, TSPAN16, NDUFB3, NOL11, DOCK11, FHDC1, NOP2, MRI1, GLG1, NFATC4, PBXIP1, MRPL38, NHLRC4,
ABCC5, MTOR, SLC25A30, MBOAT7, NRP1, PLPP3, BCS1L, FPGS, GSTCD, LIN28A, CCDC63, FGF13, RHCE, RAP1GAP, CDC37L1, SYNJ1, HNRNPDL, MEI1, ZNF738, MREG, ABCA8, GOLGA7B, GBE1, POLE4, SS18,
HSDL1, TEX22, TRIM14, HMSD, CHMP4A, CDKAL1, WSCD2, SOX13, E2F4, PIP5K1B, MTAP, RTL9, IRF1, ARSA, NAIF1, EIF2B2, ZKSCAN1, FANCC, RAB28, COXFA4L2, CLDN4, GCLM, NR6A1, HLA-B, CRAT,
ACAA1, MIS12, NEK5, MUS81, ISOC2, LYZ, H2AJ, GMDS, PSTPIP1, MIGA1, ACKR2, INPP5D, NASP, COMMD3-BMI1, ZNF16, LRRC8A, SLC33A2, MSH3, ARGLU1, DGCR8, SP110, ACSM2A, SIX4, TNFAIP3, ZNF226,
PCDHB14, CEND1, USP21, DCBLD2, LYN, DNAJB9, MTF2, LEMD1, ARHGAP45, SOS1, TNFSF9, PEDS1-UBE2V1, DUS1L, CALCR, SORL1, BIRC5, NFYB, MT-ND4L, IKBIP, CCDC57, L3MBTL2, SLC16A13, PAXIP1, CEP135, CDT1,
POLR2H, RAG1, TSFM, BLZF1, PPP6R2, WDR44, IGSF9, ITLN2, MRPS14, PTCD3, ISL1, SNAP29, FKBP2, MRE11, ORMDL2, PHB1, PNPO, FBXO31, KLHDC2, LEMD3, VIP, ZC3H11D, UVSSA, UPK3BL1, CLDN12,
CEBPG, PTCD1, TLR3, YME1L1, CNPY2, CDCA4, ZNF280A, PDCD4, ZDHHC23, SPIN3, STARD9, GON7, PIN4, TMEM91, URB2, YDJC, MSL3, RBMX2, GRAMD1C, HSBP1, OAS3, ZNF709, CLCNKA, HDLBP, ZFP1,
MST1R, PGGHG, BUB1, CHN1, STX3, ZFAND1, ACOT1, H2AC4, GTSE1, DPH5, PUSL1, ADAMTSL5, ACYP1, GRHL1, ZNF146, ZFYVE16, CENPB, FAM216A, NUFIP1, ZFYVE1, ARHGEF7, RAD9B, NUP155, TBCE, SMIM8,
TRBV14, ABHD6, NUP54, NDUFAF6, PEX6, ATG9B, SOX6, PATL2, ERN2, G6PD, CLIC2, ZNF556, FANCA, LRRTM2, NCOA3, ID3, VPS29, DNMT3A, PALM2AKAP2, STAT3, SLC17A2, DNER, MUC1, RGS9, VPS45,
PVR, BRD1, C1orf74, MLLT3, ERO1A, RAB32, ZBTB48, DOLPP1, CDC20B, UTP11, PDE9A, SAMTOR, POLR3K, LEFTY2, POLR2D, FRS2, VAV3, RANBP2, AIFM1, FHIT, COL17A1, ASB7, H2BC18, COL27A1, MAP4K2,
TRUB1, ST6GALNAC1, CDKL3, ERI1, USP6NL, ATAD5, MALSU1, ETV2, SLC37A1, PKHD1, PRR12, CARINH, PAEP, MARK2, SPAG16, TMED4, CRYGS, INTS6L, JMJD6, SAMM50, USP12, PACSIN1, FAM20C, PPP6C, AUH,
XRCC6, RPS25, OXR1, SCAP, MASTL, CAPN1, IFITM3, MMAB, CCNO, ATP2B4, CCDC66, TTLL13, COL4A5, LAMC1, SERPINB8, TAX1BP1, OTUB1, ATXN1, TBL3, DHX34, RBM14, MYO1C, EIF3F, ZDHHC11, COCH,
TMEM140, NUCKS1, EOGT, GPR107, NUDT2, MEX3D, CUL3, SIRT2, MEX3C, DRC10, CTIF, ZFAND2A, TTC24, HS6ST1, ITCH, LRP12, ZG16B, ZC3HAV1, USP35, DNAH7, TENM2, RPS17, TDRD5, UBLCP1, SRGAP1,
DCAF10, PHYHIPL, H2AC11, SULT6B1, TXNDC5, SLC38A1, HDAC11, SRD5A3, TIMP3, PDE7A, RMC1, PSMA1, TOR1B, WWOX, FYRD1, TOP2A, DLG5, TMX3, SMIM1, LGALS3BP, MAP7, ATP6V1G2, NAB2, PWWP2B, PGAP4,
ATRX, FGF1, ZDHHC7, CELF3, SNF8, PRSS21, CORO7-PAM16, HNRNPLL, PRR3, CYBA, PAK2, ARHGDIB, IPO5, RBM7, GADD45G, OXT, GTF2B, RBMS2, CYP4F2, LRRC27, MRPL32, CNOT1, HS3ST5, PAK5, COPB1,
HSPA2, ZNF2, AP4B1, BACE2, FOXO4, C1orf52, CROT, MIS18A, RRAD, MROH6, PCSK9, TAMM41, TRPV2, ALKBH4, MAPK1, HOXC5, ZNF775, OLFM1, GDF2, TNS2, CEP43, CSK, SNX31, SACK1G, DLX6,
EPS8L1, ZSWIM6, AREL1, IL4I1, VAMP4, FAM131C, CHAC1, MED20, NMNAT1, NAV2, LRPPRC, GRHPR, BLOC1S6, FAAP24, ZFYVE19, CEP85, PJVK, MPHOSPH8, TMEM208, ZNF665, VIPAS39, EEF1E1-BLOC1S5, POLR3B, LAMP3, MICU1,
TSLIG3C, GYPC, TANGO2, SH3BP4, EAF1, F2R, SEZ6L, GGNBP2, CNOT9, MYRF, ZNF697, NLGN2, GNPDA1, PCDHGB1, EMC7, ECE1, METTL2A, RPS9, THRAP3, GMCL1, PCDHGB2, COA7, MPZL1, XRCC5, MIIP,
NDUFS6, ZNF555, ATP6V1B2, MARCKSL1, KIAA2013, PPP1R21, DDHD1, CCDC88C, CSF3R, SIGLEC8, LAMTOR4, NOL3, ABCG5, MBIP, NPM3, FLII, SSU72, KIAA1755, ZPR1, YWHAG, EXOC1L, KBTBD2, SPDYC, APP, VDAC3,
TLE1, SLC39A14, DHCR7, SNED1, PYGM, UBE2E1, AMDHD2, CCNB1IP1, DHRS12, DICER1, XK, SLC16A3, NEK8, FHIP1B, ALG2, BET1L, TRAPPC2, CARD10, CRACD, ALDH16A1, TEX38, TTF2, ARF4, RAD51C, PKIA,
GBGT1, TRUB2, IMP3, SYTL3, AKAP17A, SDC3, OTULINL, RTL8A, HEXD, NIT2, VARS1, TERF2, TMX1, POLDIP2, CFAP95, CAPN13, PPRC1, PDS5B, USB1, CHM, CRY2, BABAM2, PRLR, GPR146, MTMR8,
RAB5IF, CDCA8, LRP5L, SF3A3, CYP26B1, GNPAT, FBXL16, COX6B1, COL6A1, UQCC2, RNF40, STK38, WDR55, PSME4, SMIM10L2A, C1orf159, RAP1B, CEACAM18, DNAH6, OAF, PNO1, ZNF546, SFT2D2, DKFZp434P228, ZNF207,
CDK14, RNF207, GLE1, HOOK2, CARD19, THUMPD1, MAP1LC3A, KLHL32, HINT1, ZCCHC3, ZBED6, PIEZO2, DCLRE1C, PCLAF, JSRP1, ARID4B, ZNF519, RPL34, DCAF12, ZNF782, MAP1A, SPMIP3, HYAL2, SPOCD1, SGO2,
MAT2A, ZFR, CNN1, ICE2, C9orf85, NALF1, CLIP3, CD37, TMEM121, SOX18, ASPSCR1, SYNCRIP, COL4A6, KIFC2, SLC25A45, DPH2, SEC11C, ZBTB40, CNIH2, ZMPSTE24, ITK, ELF5, HEYL, KCTD8, ALDH1A1,
SCGB2B2, ROBO3, FARP2, CHID1, P2RX7, STEAP1, EEF1AKMT1, CTNND1, KIF1C, FEM1C, AHCYL1, SDHB, IER3, STK26, ASDURF, ZNF707, TOMM20, TANK, NRG4, BPIFB2, SEMA4G, PDXDC1, GNAI2, CNNM3, TPP1,
METTL5, CHMP1A, CNTNAP1, ETFA, SUSD6, TTC4, SEC31A, DUSP6, NRIP1, DRC4, DUSP9, DAB2, WBP2, STMN3, ZNF865, PANK2, BOK, PEX2, RSU1, CIB2, ZNF512, CCDC14, SLIT3, MOSPD3, NOP14,
SMC6, ATP1B1, PPM1E, ERH, HPS3, H2AC18, SACM1L, TSLIG2, PRDM15, MRPL47, SSR1, FCN3, ENTPD8, SLC10A3, NFU1, REXO1, HMGCR, FECH, MRPL20, NIBAN2, HARS2, INHBA, BRAP, SREBF2, FZD4,
SLC38A4, CCL4, RNASEK, DDX28, TIMM22, XPO7, PIGX, MRRF, SERPINI1, ZNF43, TTC16, ATOX1, MSH4, BCL11A, FBXO32, CINP, MAML3, ZFYVE9, ATP9B, NLN, EIF3M, CUEDC1, UBE2V1, MAN2A2, NECTIN1,
UBP1, PEX14, MOSMO, OARD1, SRSF11, TSPO, CEP350, NUBPL, ALPL, TMEM201, PALM, NDFIP1, FBXO43, SNX1, ZBTB24, KIFBP, TRAF1, CETN1, ASPM, KIFC3, CDH5, CELF6, NTF3, THAP11, HTRA2,
AIFM3, GNS, PRMT3, RHCG, PPP3CA, ARHGAP25, DMTF1, HSPA13, DCLRE1B, NEU4, BEST1, CHMP4C, SPRTN, PDSS2, NABP1, PGBD1, TRIM28, MAN2C1, DQX1, WASF2, C1QTNF2, ASTN1, TNFRSF1B, NKAP, SPATA20,
ATP6V1E1, FNBP1L, AP1S2, SH2B3, VOPP1, FBRS, QARS1, PDIA6, PCDHB16, KLHL38, CIAO1, NDUFB8, PANK4, ARHGAP27, RGP1, FLCN, CDC123, THOC1, EXD1, RAD17, ARHGAP9, RANBP9, NOSTRIN, KIF12, RUFY3,
SMIM24, BTBD18, DYRK1B, RHOC, NPDC1, HMGCS1, STIP1, MRPS21, SPHK1, HSPBAP1, SLC2A12, FASTK, TMEM266, TMED8, CDK5R1, P3H1, TCF3, TIGD3, CAMSAP2, ODF2, RABL6, LOC112694756, CCNJL, TICAM2, TFPI,
AGXT, CNOT8, SCFD1, DHTKD1, PSAT1, SUV39H1, TMEM127, LAMP2, SLC52A2, KANSL1, HNRNPA0, PIPOX, ABHD12, BSG, TWNK, COLGALT2, PDE6D, CAPRIN2, LY6E, KIF13A, TRBV20-1, ARL6IP4, ANO6, TSLIG1, AJAP1,
PDS5A, STAMBP, ZNF625-ZNF20, SLC44A1, ABCF1, SCML1, NR2C1, TP53I11, IRAK1BP1, ENO2, KMT2A, PRKAA2, TYSND1, AGTR1, CITED2, ERV3-1, PSRC1, EML2, AQP10, C9orf40, TDG, GPS1, ECHDC2, UBA52, EDC4,
AAMP, DNM3, GPI, NIT1, NUP85, UEVLD, CCDC91, MACROD2, GRK4, KCNH6, C5orf22, CCT3, ANGPT1, CEBPD, HSPA1A, FTH1, NLRC4, EPS8, TMX4, LAMB1, POLR2C, PIH1D2, CDC27, LNPEP, ZNHIT6,
PACSIN3, C21orf91, DDX21, MYO15B, STX12, RING1, SLC25A42, GPT2, DHODH, PLCD3, RRBP1, TAF1B, CYB5R1, NUDT7, HNRNPUL2-BSCL2, TIMM17A, KCNN4, PREP, NUDT9, TMC8, DNAJC17, PADI1, VSIR, MRPL15, SOHLH2,
NEDD1, MIPEP, ZNF347, ZNF44, SGSM2, GAS1, COL4A3, PDK3, BRWD1, USF1, EIF3A, TTK, DOCK9, YLPM1, MISFA, MRTFA, GINM1, KIAA0408, TM2D3, GPR183, CXorf58, DCUN1D1, EMC8, CYP1A1, MORC1,
KIAA1328, NUCLEOLIN, H6PD, ATF2, HIGD2A, PALM3, PROZ, NRARP, FOXRED1, TOMM22, SCYL2, PACSIN2, CXCL12, MNMIP1, FGFR2, F2, C17orf75, LCNL1, BBS12, UXT, TRIM33, MED11, ITGAE, RASSF1, HOOK3,
CEP250, PLBD2, TMPRSS3, ATP5IF1, HDAC1, BLVRB, CSNK1G3, MYOM2, NFATC2IP, HSD11B1L, MAP4K3, AQR, ESRP1, LCN2, KIF18A, ZNF667, IFT122, TRAV10, UBL4B, UBL3, FANCD2, SERPINF2, GATD1, GPR19, LRRC47,
DDB2, ORAI2, NCOR2, EPCAM, MKRN1, DPH1, ZYG11A, UBXN6, ELMOD2, INSYN2B, PAK4, ASAP2, TPMT, CFAP206, ETV4, NPC2, VPS9D1, SCMH1, GEMIN7, SCN3A, ELK3, EPHB6, UFL1, TMEM68, NR1I2,
TMEM98, GPR180, GTPBP6, DPM3, SLC26A11, NISCH, SLC6A6, DCUN1D3, GPATCH2, ELK1, GTPBP3, MANEAL, CTPS1, LRFN2, PARP16, USP8, RPN2, NFKBIE, PEX39, RHNO1, CPNE2, ALG3, FOXD3, ING4, MCM7,
SMIM3, TUBGCP4, CTRB1, IKBKB, CBLB, TESC, PURG, VAMP8, CASP10, MOV10L1, CDKL1, IK, CMTM3, ITGAV, TYW5, IQGAP3, ERP29, CTU1, TOGARAM2, ING3, CHRNA4, RPUSD4, NAPRT, CYP4V2, ZNF740,
RFX1, ARMCX3, ARRDC4, MLEC, TREX2, NAT14, LAMTOR5, NUP133, BMF, INPP5J, AHSA1, GNAS, ARID5B, CCT5, ANKRD27, REEP6, GAS2, TMCO6, TMBIM4, SYT7, OGFR, LEKR1, BRD8, TM9SF4, RAB22A,
DIAPH3, C22orf23, LENEP, DCUN1D2, CD2AP, HMGN3, MED4, PARD6G, MRFAP1, ZC3H6, SULT1C2, ILF3, SLC9D1, CUL5, RNF19A, NKAIN1, FKBP15, UBXN8, DVL2, OPN5, LYSMD3, ZNF614, ARTN, DYNC1LI2, PCK2,
CRKL, CNOT7, MYO5A, YIPF2, POGLUT1, SETD5, AIP, SKOR2, IL40, TLE2, PTGR2, TNNC2, H2BC4, S100A9, TMPRSS5, MRAP2, FBXO33, ARB2A, STK36, DNAJB13, SNRPN, ANKRD9, MFN1, EPHA3, MPDU1,
LCORL, TRIM44, MRS2, NR1I3, PLEKHB1, JOSD2, CNNM4, DEDD2, TNR, TTLL6, THAP8, KCNE2, RPAP3, KLHL40, ANXA1, PIEZO1, SMS, TAF2, NUS1, CD109, DPH3, SNAPC1, DOCK5, ATRIP, ST8SIA4,
PTPRM, SDC4, DNAAF6, VCF2, SLC27A1, CCDC86, EEFSEC, FRS3, MANF, FNIP1, PAX6, SLX9, PSMD11, SLC25A25, ETFRF1, MAK16, AMZ2, SLC35E4, SLC35G6, HMGCL, IARS1, TMTC3, MLH3, AP2M1, PRKDC,
WDR36, RNASE1, HINFP, TMX2, EEF1D, RMDN3, GNAZ, TNFSF4, ZNF280D, NUP205, CNOT6, IL1RN, THAP5, RAB31, FAR1, VPS8, CXorf38, C2CD3, ATP13A4, EXOSC10, FRMD8, SUV39H2, ZC3H18, LARS1, C8orf88,
HAVCR1, CYP8B1, MIA2, ARL16, BMP6, PLEKHJ1, GABARAPL2, FAM50A, SRPK1, NHLRC2, TNFAIP8, ZSWIM7, FOXM1, MAML2, PPP1R15B, PRC1, FAM193B, CHRNA7, TMEM87A, TRIM16L, SLC43A3, ATF3, SGK3, RASA1, DENND1A,
CES5A, ELOA, NSMF, CENPO, BPTF, PSMB4, ZDHHC12, PARP14, LACTBL1, ST6GALNAC6, GATD3B, SP3, FCRLA, PLAAT5, FBXO25, SLC25A28, TEX30, MYOM3, APOO, APOBEC3B, TRIM6-TRIM34, WDR20, MRPL37, WDR26, LIME1,
SPATA31H1, FHIP1A, TMEM59L, NID1, SNAP47, CS, MAP1LC3B, STIMATE-MUSTN1, POGZ, LSM5, H2AC25, LCMT2, EPHX4, ATP11A, RAB13, PLA2G2E, ZRANB3, ZNF224, EPS15, CCT6B, ERICH6, ARPC4-TTLL3, CDC5L, PUS7L, GLOD4,
ARHGAP29, OTUD3, RPA3, TOM1L2, RPL22, SYNJ2, HEATR6, ARIH2, SNX15, SPTBN4, CCN1, PSMB5, RPL4, N4BP2L2, BRIX1, BCL9, ERBIN, RSPRY1, MBOAT1, TXNRD2, TSPAN8, SNURF, AUTS2, KAZN, EDEM3,
PRDM4, ZNF277, NDUFB2, EMC2, VWDE, SLC38A10, C5orf47, CCT2, SRPRB, VAC14, DNAAF5, MCF2L, BRI3, PKNOX1, COPS2, BAG2, WDR73, DDA1, MAG, ANKRD13A, TMEM147, HDAC3, ZBTB22, STAM, OPA1,
CNKSR1, ANKRD52, KLHL25, ADAM28, RANGRF, GPR37, H2BC14, PER3, CLVS1, BZW1, MPST, DSC2, RRM1, TP53I3, ZNF780A, PPWD1, SPAG8, TMEM8B, LIPC, GALNT4, ANKRD20A4P, MRM3, MACO1, SPIRE2, CCNB2,
SMURF2, DNAJB14, SRXN1, ANK2, GAMT, CYB5B, TSGA10IP, CAPN10, ZNF483, LAS1L, INTS7, ANKS3, ANKRD46, SMIM30, GPR85, ARPC1A, RAVER1, NUDCD1, RSPO4, DEAF1, ZXDC, PHYH, WDR31, SLC35F1, TGFBR1,
NDUFA7, PDXK, TAF3, MCM9, BRF1, RFXANK, PLEKHG4, CLPTM1L, JARID2, TCEANC, KRTAP10-6, AGAP1, TIE1, FTSJ3, SPMIP4, IGF1, HSBP1L1, RIOK1, BRPF3, ROCK1, ZKSCAN2, ACCS, ADGRG6, C9orf72, ARID3B,
FAM89B, ZSCAN10, NT5DC4, SAV1, THG1L, GMNN, GGACT, TPI1, LPCAT4, CCNE2, COASY, TMEM115, MDM2, AP4M1, TSG101, INTS13, TLR9, RIOK3, GPAT4, ZNF781, SEC61G, ATP13A1, ETFBKMT, PLSCR2, NDUFA10,
DDX46, PLVAP, NEUROD6, ZNF436, H2BC17, CERCAM, KIF22, EHD2, C16orf46, NEK1, GPRASP3, FGGY, CARMIL3, EML3, SLC9A6, ALKBH2, POLDIP3, LOXHD1, HS3ST2, ADM, SNX21, EPM2A, DNAJC12, NGLY1, SLU7,
ANKLE2, SLC5A9, ARFGEF3, SLC38A7, ANXA6, EXOSC1, ZNF197, GLS2, ATG4A, IRX3, NFKBIB, ADCY9, ZUP1, MGME1, CFAP298, SLC5A6, SOCS7, UBE2G1, KRT8, ZNF439, ZNF711, VPS37C, RNF150, SNRPD3, GOSR2,
FAM78A, CCNG1, TAOK1, SKI, VIPR1, ODAD1, GUK1, MGAT4A, FSIP1, EEF2KMT, DAGLA, CAP2, RANBP10, ZC3H13, ITGA10, PLEKHH2, RCC1L, PLEKHH1, PLCD1, OLA1, GPS2, TRIP4, PCGF2, PDZK1IP1, LARS2,
PLAUR, KCNQ2, ZIM2, EIF3D, NDRG3, ATAT1, SFT2D3, C10orf71, ATL1, NCKAP5L, TXLNA, PARL, RCOR3, PRKCA, PIANP, NPHP4, MYPOP, DYNLL1, ROGDI, CCR1, NME4, MRPS22, ACAD11, SPAG1, OSBPL8,
PAM, LYPLA2, KMT5A, ZNF200, RSAD2, ZNF582, ZBTB14, RENBP, RASGRP4, AGBL2, VPS72, ZMYND19, RPS27L, AFDN, TM4SF5, HSF2BP, PTK6, ATPSCKMT, ZHX3, FBXL20, WDR13, TIMM50, RFC4, MAP2K1, P4HTM,
TXN, ZNF440, USP28, PLA2G2A, ZNF354B, ZNF500, RNF20, RASL11B, NIN, ZBED8L, PTGER3, ZFAND6, TAF13, PCNA, NR2F6, PHYKPL, SEMA4A, FGG, PGLS, DZIP1, BRI3BP, WDR75, EXOSC2, NME7, CNGA4,
SGSM3, RPL9, ECT2, MYO1E, EZR, GRAMD2B, ACTR10, LRRC75B, IDH1, FILIP1L, PIK3C2B, MNX1, INKA1, TLK1, LRRC4C, IPMK, TACR2, PEX16, ATP5F1D, ZNF700, FAT1, PLIN2, INTS10, CCDC74B, BTBD16,
SUPT7L, PPT2, BDNF, BANP, PITPNM1, ZNF93, TRMT61A, RWDD4, PPP2R5D, GDPD1, COPS6, OST4, CDC34, PTPRK, NCK2, CDK2AP1, CD164, DDX49, NRTN, GH2, NOXA1, CALD1, ZNHIT2, CLTC, HDGF,
TRIM9, GRID2, PRTG, ARF1, USP19, DNAJC9, EPHX2, ATP5PF, CABIN1, MXD1, PHF20, CTSO, GNG5, YARS2, ZNF496, STPG2, LSP1, C17orf67, LTAP1, MRPL18, PTOV1, GARIN5A, SFXN2, MIGA2, ATP6V0C,
TGFB1, CHD1L, BNIP2, ROCK2, ALB, SACK1D, C3orf38, EDA, XPO4, PPFIA1, CCDC78, HSF4, RAB4B, ADRA2C, CPN2, KAT2B, ZC3H12A, ABCA5, ECM1, IFI27L1, MVD, PFN1, MAP2K6, SCRIB, INTS1,
GPC1, ABCC1, CSHL1, SKIL, FGF14, RAE1, AACS, CENPN, BIVM, KCMF1, CTSH, TMEM41B, AGBL4, ZNF691, MTPN, PTRH1, COX17, TLE3, RAF1, SNX4, PIK3CA, S100A13, DIP2B, KRTAP5-7, FADS1,
ZNF431, ACSL4, PTCH1, SERTAD4, P2RY2, PENK, METTL1, FKBP7, PLAU, CCDC85A, LRP10, CHMP4B, MEP1A, BORCS6, RCN3, OSER1, OSMR, RPTOR, C1GALT1, ZCCHC2, CDC25B, DNAAF11, MECP2, TEAD4, PAN2,
CPA3, GPR61, PTTG1, RNF149, HDX, TPD52L1, SMTN, ALKBH1, PMFBP1, ZNF540, BOD1L1, SLC5A2, MR1, DAG1, EXOSC8, DNAJC14, GADD45A, IQCE, ROR1, CLDN7, SERPINA10, FAM237A, LYPD5, BACE1, GASK1B,
XKR8, SULT1A2, PKM, CCDC125, USP2, RNF183, CCDC186, C10orf143, CEP89, ITGA2B, TSPYL4, PPP1R15A, UNC5B, LRRC71, ATXN2L, SLC35F5, SYT8, PRKCQ, NOD1, MTFMT, PDZD2, TGFBR3, ALG8, CDHR2, BORA,
PWWP2A, ZNF571, CYP2E1, ZMYND11, ABHD2, BTBD9, LARP4B, ZBTB25, CAPZA1, TMEM51, UQCR11, HBEGF, LMAN1, TRADD, C8G, RNASEH1, MVK, KLHDC3, UGGT2, AXL, TLNRD1, SURF1, APOC4, GAREM1, RASGRF1,
VRK1, IFT46, PEX7, ARHGEF1, EVC, SAP25, RGN, P3H3, OXSR1, FIMP1, SRP54, CDCA3, DLC1, ST3GAL4, STK24, ZNF451, FAM117B, UPRT, NAGA, NKAPD1, ZSCAN9, VMA21, ZNF551, GAL3ST1, PREPL,
ZNF526, C12orf60, ZAR1L, MMP20, PELI3, BPIFB1, CCDC192, G3BP1, CNBP, SNTA1, FAXDC2, C5orf63, TRIM5, NXN, CCT4, KLHL4, IGSF23, ACSS3, TMEM223, SUCLG1, SLC41A3, NTRK3, UXS1, LPXN, ORMDL1,
TMEM200B, FKBP1A, NBPF19, CHORDC1, ICMT, ELANE, DACH2, EMILIN1, EFHD1, SNX13, WDFY1, TNIK, PSMC1, CYP3A43, ENAH, SERGEF, FSD1L, ACOT13, TRIM15, DGUOK, NAA40, LUC7L, MBOAT2, PROS1, JAK2,
ZBED1, SOX9, HSPB2-C11orf52, AP3S1, FLT1, LSAMP, ANAPC13, EPB41L2, CALU, AKAP9, SH3BGR, FERMT3, TMEM268, UGT2B4, SRRM1, FZR1, PHOSPHO1, TIPRL, FUT8, SLC35E1, S100P, TLR6, FKBP3, LARP1, SP2,
SCO2, C19orf84, CDK7, MRPS6, NRBP1, DACT3, NCKAP1, STAB1, NKX3-2, CPLANE2, WDR81, DNAJC8, LPIN3, NOTCH1, ATG2B, ZNF674, USF2, CCDC97, USP31, TMEM260, PCDHB7, HGFAC, FRG1, SWI5, HNF1A,
TRIM23, ZNF260, SLC35E2B, SYMPK, MRPS30, RHBDL1, LUZP1, MCM2, RBM26, PDZD8, MELTF, GPSM2, MSRB1, BASP1, IFITM1, PRNT, MED9, CACNA1S, ZMYM6, MIDEAS, ABCB7, CTNS, PGRMC1, EXOSC3, KBTBD8,
TADA1, ACVR1, KCTD19, HYOU1, SPAG9, SAMD13, IL1B, UBE4A, C1orf56, ITPRID2, AKR1C4, GPHA2, SUN2, TATDN2, GPSM1, OR2AT4, METAP1D, DDB1, UPP2, PLK4, ZNF32, RBAK, TERF2IP, OASL, CLEC2L,
NIPAL1, DHX9, MED16, GNB4, AMN1, ANTXR1, WDR45B, IFT56, TMUB1, RIC1, TTI1, ST7, MRPS25, MTHFR, AXIN2, RAB23, PLEKHA7, THOC2, SAMHD1, HDIP1, NKPD1, MT1E, GPR63, CLIP1, PLAGL2,
CSTF2T, IFT57, MED17, PPARGC1A, PLEKHF1, PCNX3, RASGRF2, CPSF7, LRCH3, NR4A3, EPC2, EMILIN2, CASKIN2, TCF4, EMP2, KLF14, CBR4, MAD2L1BP, MARCHF2, WNK4, LRRC25, NELFE, MTA3, UBFD1, UCP3,
EIF2S2, CFAP410, SENP8, VXN, ZC3H3, TRIM13, SLC25A13, IRF7, SYVN1, CCDC116, CES4A, STX10, ANKRD12, CNPPD1, LCMT1, IL4R, ERAP1, ZNF891, KRT7, BLCAP, HEXA, TRIR, ASF1A, PHC3, METTL13,
SH3D19, MICU2, ABCB10, CHST13, CPLANE1, PIP5K1C, PSMD4, EXOG, SF3B6, EPB41L4B, WDR62, HACE1, DPP4, ABHD11, CLN8, VAMP3, BUD23, ONECUT1, CFL2, PPM1K, TSC2, PLEKHN1, SLC28A1, BOD1, SLC41A1,
EIF3J, C1QTNF6, MRPS26, SLC30A7, KIF18B, EDEM1, EPOR, SPOUT1, TIMMDC1, ISY1, GGH, RTCA, GSTM2, PROSER3, APOM, ZNF319, CASP4, SLC29A3, ZSCAN32, BFAR, PIH1D1, BCL3, PHF14, CHCHD7, SLC2A2,
XPO5, CUX1, TMSB10, CDK5RAP1, MPP2, DNAI4, LRRC8C, KLHL11, SSMEM1, DOCK1, PUF60, CHI3L2, SKAP1, CAPN14, CTHRC1, NDRG1, IP6K2, ARHGAP18, RNF139, UQCRB, BBS1, AIMP1, TNFRSF12A, SLAMF8, SSUH2,
SRSF10, MMACHC, FNBP1, SIRT6, TRIM24, HECA, RBIS, USP14, RMDN1, MRPL51, POLR1B, AMBRA1, PPP1R3D, MSTO1, HDAC5, MOCS1, ATG4C, COPS5, CENPT, CD3D, CPPED1, DEPDC1, MESP1, SH3KBP1, KLHDC8B,
CCDC167, INTU, NHLRC3, ZYX, ZBTB44, MSMO1, SLC16A5, RNF166, USP4, DIS3, CD320, SYNGR3, CREM, MEMO1, RPL21, RACGAP1, SOCS4, FGF22, NOC2L, FBXO3, WDR76, AARS2, ZNF304, KLHL7, B3GNT8,
DCAF1, ANKEF1, LTC4S, CYFIP2, MAGI1, RHOQ, ZBTB4, FSTL5, RGS10, ZBTB38, CDC42BPA, TSPYL6, PORCN, APBB2, PHRF1, YIPF6, DLAT, DCP2, CNBD2, NCAM1, ESPN, COL1A1, SUPT20H, CSF3, NTHL1,
AHNAK, SEC62, ABHD3, NAE1, HERC4, CEACAM1, NBAS, KIAA0319L, ISG15, ZNF888, SSBP4, RAB5A, PRR13, QDPR, LARP6, B4GAT1, AOPEP, PDGFB, TF, TTC21A, ZDHHC1, SUMO2, NTPCR, ZNF274, GABARAP,
USP34, IQANK1, GPKOW, TRPM1, TRMT2A, ARAP1, TEAD2, GLYCTK, SPATA2, TEN1, NHERF1, ZNF329, RAD23A, IFT38, PPT1, SMIM20, CXXC4, TYK2, ZSCAN31, MAP4, CDADC1, PDE11A, TDRD7, FBXO45, MSANTD3,
MICAL1, ELN, RABEPK, PTPN11, CACNB2, PTGES2, HIBADH, SVBP, NUDT19, HMBOX1, MTHFSD, DLG3, CIT, MRPS5, AP1M1, STRIP1, PDZK1, ARG2, CAPN5, COX11, RPUSD3, UQCRFS1, UCHL3, MTG2, MTSS2,
ATP2A3, GH1, BBLN, GLRA3, LYNX1, MFSD12, RNF43, PAFAH1B2, AQP6, MYT1L, KATNBL1, WHR1, PTGES3L, RFX2, TMOD3, KCNAB3, PER1, CHD2, ZNF671, SAT2, A1CF, ABCA1, SLC2A5, PCDHB2, MYL6,
C19orf48P, ZNF837, C1GALT1C1, HECTD2, ADAMTSL4, IFFO2, RFC1, AUP1, CENPQ, BRPF1, TTLL12, ALG1L1P, P2RY1, PA2G4, FEV, TCF25, RWDD1, RAB3GAP2, TRMT10B, ALX4, C8A, INTS6, ERCC8, GSR, RFXAP,
UBE2N, ITM2A, TBXA2R, FAM222A, HCN2, ZNF213, LUZP6, FPR1, LRRC36, PDCD7, POP1, TNFRSF14, CELSR3, RNASE4, OSBPL9, SLC51A, SLC67A1, PDCD2, TM2D1, TMEM168, SLC34A3, BRMS1L, ZNF268, FAM24B, ATP6V0E1,
NOTCH2NLA, TCERG1, SLC2A13, TUBGCP6, PRIMPOL, DCTPP1, HECW1, TXNIP, CYP19A1, CCDC144NL, ZNF776, NRN1, IRS1, C1RL, GLB1L, ZNF687, VAV2, ATP6V1F, CPSF6, RPP14, PSMD8, NUBP2, PTK7, BIRC2, CCDC51,
BICDL2, UBN2, LRRC37A3, CCDC169, TMED6, OPHN1, MVP, HCAR1, PPP1R13L, ANKHD1-EIF4EBP3, E2F7, RGL3, POLR2E, PRPF19, RAPGEF3, MARS1, ZKSCAN3, PHF7, PLEKHM2, ADCK1, ATG16L2, SLC60A1, C6, MFHAS1, MPZ,
IRF6, PRKCSH, KIAA0232, MED6, RBM41, CYB5R4, LRG1, TSEN54, VMP1, CORO1B, ALG13, MYO10, RBM20, SELENOM, DLX2, IQCK, IL13RA1, CA10, KCNA6, INO80C, KIAA1671, MGST2, SUMF2, LIAS, ATP6V1D,
THAP2, SENP2, RAD1, RAB2B, SLC27A4, GRB2, TCAF1, COPS9, CNTNAP5, ZNHIT1, MAP1B, TRAPPC2B, NPR1, ZNF747, RBM6, TFCP2, PRSS8, DAPK3, PAOX, KSR1, RBM19, CD28, PSMA4, CYRIB, FAM43B,
CEP76, ME1, TIPE2, DNAJC25, EFHB, SUGP1, ZNF670, IFT70B, HNRNPM, PRXL2C, CCDC175, USPL1, ZNG1E, LDLRAD1, SAMD14, MAGOH, DUT, SLC12A4, PRDM10, PHKA1, ITPK1, RANGAP1, ZNF280B, IER5L, TMEM39A,
POLR3G, ZHX1, MED23, FITM2, EFCAB14, OGFOD2, PRKD2, CRY1, SPATA17, RPAP2, PUM3, MAMDC2, CFAP74, CGA, TET2, ORMDL3, SNRNP40, DDX55, CLNS1A, FSCN1, PPIG, PNPLA3, PRSS16, SLC71A1, DPYSL3,
ALOX12B, CLDN1, TNRC6C, ATP6V1A, LRRIQ1, PRKAG1, CNPY4, CLEC12B, CWF19L1, TMPPE, HGS, GUF1, SLC38A6, GNG3, TMEM109, SASS6, BRD7, MOB4, FRY, C11orf52, DYNLRB2, TBC1D17, PHF21A, HSD17B7, CPQ,
SPEG, PRPF38A, PPARG, CCNJ, CISH, UBAP2, FEM1A, OGFOD1, TNKS2, ATP5MC3, DYNLT2, TUBA1B, CYGB, STARD6, TMEM120B, LIN7C, CYB561D1, CRLF3, WHAMM, NQO2, CCDC196, RBM33, GDF5, PIP4K2A, ERC1,
CLCN7, EIF4EBP1, LOC102724594, NAA11, CBR3, FBXW7, SKA3, CDHR1, PRPF4, LMBRD2, NOP53, SWSAP1, CHRD, RDH5, CBX1, SYNC, ZNF257, PPP4R3A, ARHGEF26, SSTR2, PEMT, TRAF3IP3, RTL6, EXOC3, SPECC1L,
MACC1, RNFT1, MZF1, PJA2, MXRA8, FARSB, WDR5, UQCC5, PCOLCE, CLDND1, GALNT12, MTHFD2L, TYMP, OAZ2, RBM28, CDC73, DHRS7B, FEM1B, ACP2, MRPL10, UBAC1, GRM1, CNTNAP2, ABRAXAS1, MYBPC1,
ZNF461, ZNF385A, NPHS1, STRN, MCM5, DISP3
